Organism: Saccharomyces cerevisiae S288C
Source: Alliance of Genome Resources disease annotations
Evidence codes: IEA electronic annotation

Associated genes (14):
- IZH1 (PAQR-type receptor): implicated via orthology, IEA based on ADIPOR1 (Hsa)
- IZH3 (Izh3p): implicated via orthology, IEA based on ADIPOR1 (Hsa)
- NMA111 (Nma111p): implicated via orthology, IEA based on HTRA1 (Hsa)
- RAD3 (TFIIH/NER complex ATP-dependent 5'-3' DNA helicase subunit RAD3): implicated via orthology, IEA based on ERCC2 (Hsa)
- SSA3 (Hsp70 family ATPase SSA3): marker via orthology, IEA based on HSPA8 (Hsa)
- SSA4 (Hsp70 family chaperone SSA4): marker via orthology, IEA based on HSPA8 (Hsa)
- SSA2 (Hsp70 family chaperone SSA2): marker via orthology, IEA based on HSPA8 (Hsa)
- GLR1 (glutathione-disulfide reductase GLR1): implicated via orthology, IEA based on GSR (Hsa)
- SIR2 (NAD-dependent histone deacetylase SIR2): marker via orthology, IEA based on SIRT1 (Hsa)
- RAD26 (DNA-dependent ATPase RAD26): marker via orthology, IEA based on ERCC6 (Hsa)
- IZH2 (PAQR-type receptor): implicated via orthology, IEA based on ADIPOR1 (Hsa)
- SOD1 (superoxide dismutase SOD1): marker via orthology, IEA based on SOD1 (Hsa)
- SSA1 (Hsp70 family ATPase SSA1): marker via orthology, IEA based on HSPA8 (Hsa)
- HST1 (histone deacetylase HST1): marker via orthology, IEA based on SIRT1 (Hsa)

Further genes annotated to more specific terms (7):
- MET13 (methylenetetrahydrofolate reductase (NAD(P)H) MET13)
- SOD2 (superoxide dismutase SOD2)
- YHP1 (Yhp1p)
- GTT2 (glutathione transferase GTT2)
- AYR1 (acylglycerone-phosphate reductase)
- MET12 (methylenetetrahydrofolate reductase (NAD(P)H) MET12)
- ELO3 (fatty acid elongase ELO3)

Disease: macular degeneration
A retinal degeneration characterized by gradual deterioration of light-sensing cells in the tissues at the back of the eye and has symptom vision loss.
Identifier: DOID:4448
Synonyms: macular degeneration of retina; macular degenerations; macular dystrophies; macular dystrophy; MACULAR DYSTROPHY WITH OR WITHOUT CONE DYSFUNCTION; MACULAR DYSTROPHY WITH OR WITHOUT EXTRAOCULAR FEATURES
Parent terms: is a retinal degeneration; is a Diseases of the Aged
Child terms with annotated genes: vitelliform macular dystrophy (1); patterned macular dystrophy (1); Kuhnt-Junius degeneration (5); degeneration of macula and posterior pole (9)
